DrugBank Drug Targets
Organism: Homo sapiens
Source: Harmonizome
Sets of proteins targeted by drugs by manual literature curation

FKBP1A (4-Hydroxy-2-Butanone)
ADRA1A, ADRA2A (Phentolamine)
CHEK1 (18-CHLORO-11,12,13,14-TETRAHYDRO-1H,10H-8,4-(AZENO)-9,15,1,3,6-BENZODIOXATRIAZACYCLOHEPTADECIN-2-ONE)
ABCC1, FDPS, GGPS1 (Zoledronate)
TOP1 (Sodium stibogluconate)
MET (Crizotinib)
GCH1, PNP (Guanine; A 2-aminopurine carrying a 6-oxo substituent. (Chemical Entities of Biological Interest Ontology, CHEBI_16235))
TYR (Monobenzone)
CA2 (4-Sulfonamide-[1-(4-Aminobutane)]Benzamide)
SLC22A1, SLC22A4, TXNRD1 (Spermidine; A triamine that is the 1,5,10-triaza derivative of decane. (Chemical Entities of Biological Interest Ontology, CHEBI_16610))
IL1B, IL6, NFKB1, NFKB2, TNF (HMPL-004)
CD80 (Galiximab)
ADRB1, ADRB2, HTR1A (Alprenolol)
AMY2A, GAA, GANAB, GANC, MGAM (Miglitol)
ABCC8, KCNJ1 (Glycodiazine)
PPP1CC (Motuporin)
ABCC8, ALB, VEGFA (Gliclazide)
CA2 (N-(2-Flouro-Benzyl)-4-Sulfamoyl-Benzamide)
AGTR1 (Saprisartan)
PRSS3 (1,3,2-Dioxaborolan-2-Ol)
CYP1A1, CYP1A2, NPR1 (Nitroprusside; An iron coordination entity that has formula C5FeN6O. (Chemical Entities of Biological Interest Ontology, CHEBI_7596))
TOP2A (RTA 744)
TLR9 (ISS-1018)
ESR1 (Dienestrol)
RNASE1 (Cytidine-2'-Monophosphate)
ACHE, BCHE (Edrophonium)
AVPR1A, AVPR1B, AVPR2 (Terlipressin)
PPARG ((9S,10E,12Z)-9-hydroxyoctadeca-10,12-dienoic acid; A 9-HODE in which the 9-hydroxy group has S-stereochemistry. (Chemical Entities of Biological Interest Ontology, CHEBI_34496))
INSR (AT1391)
MAP2K1 (XL518)
